Organism: Homo sapiens
Source: Human Reference Atlas ASCT+B tables
Organ: peripheral nervous system
References: Kokubun (2019) http://dx.doi.org/10.1016/j.tice.2019.04.006; http://dx.doi.org/10.1016/j.tice.2019.04.006

Protein markers (1):
- VIP (vasoactive intestinal peptide)

Cell type: middle cervical ganglion VIP neuron, peripheral nervous system
Located in: middle cervical ganglion
